Organism: Escherichia coli K-12
Source: Gene Ontology annotations
Aspect: molecular function
Evidence codes: IDA direct assay; IEA electronic annotation

Genes annotated directly (2):
- ybjI: enables, IDA PMID:24123841; IEA
- yigB: enables, IDA PMID:24123841; IEA

GO term: 5-amino-6-(5-phosphoribitylamino)uracil phosphatase activity
Catalysis of the reaction: 5-amino-6-(5-phospho-D-ribitylamino)uracil + H2O = 5-amino-6-(D-ribitylamino)uracil + phosphate.
Identifier: GO:0043726
Synonyms: pyrimidine phosphatase activity
Parent terms: is a phosphatase activity
